# dopachrome isomerase activity

Organism: Mus musculus
Source: Gene Ontology annotations
Aspect: molecular function
Evidence codes: EXP inferred from experiment; IBA biological aspect of ancestor; IDA direct assay; IEA electronic annotation; IMP mutant phenotype; ISO sequence orthology; ISS sequence or structural similarity

Catalysis of the reaction: L-dopachrome = 5,6-dihydroxyindole-2-carboxylate.

Genes annotated directly (2):
- Mif (macrophage migration inhibitory factor (glycosylation-inhibiting factor)): enables, EXP PMID:10933783; EXP PMID:16780921; EXP PMID:19188446; IEA; 2 more
- Dct (dopachrome tautomerase): enables, EXP PMID:1537333; IMP PMID:1537334; IDA PMID:2169885; IEA; 1 more

Identifier: GO:0004167
Synonyms: dopachrome delta-isomerase activity
Parent terms: is a intramolecular oxidoreductase activity, transposing C=C bonds
